Gene list: CH157MN
Species: Homo sapiens
Database: Harmonizome dataset DepMap CRISPR Gene Dependency
Description: cell line derived from central nervous system (Cancer Cell Line Encyclopedia)
Link: https://depmap.org/portal/cell_line/ACH-000025
Set type: cell line
Association: gene-cell line associations by sensitivity of cell line to gene knockdown
Measurement: relative cell proliferation

Genes (610):
FGD1, SH3BGRL, GAN, FEM1C, SIX4, TAX1BP1, LRIG1, FAM120C, PBLD, CCN1, LLGL1, CD96, CHGB, MTDH, MYD88, SACS, KIR3DL3, C11orf16, EPHX4, PCSK7, CASP9, PHF8, MORN4, HS3ST3B1, SYCP1,
ZNF135, CIBAR2, LAPTM4B, PRTN3, DEPP1, ZFP1, CTBS, SNTB2, HM13, C1orf35, NAV3, ARHGAP1, PPIP5K2, TSR3, FAABTP, TRMT13, MGRN1, IL1R1, RGMB, UCK1, GALNT6, FADS3, INHBA, GUCD1, PRMT6,
ZEB1, REG4, TRIO, CHP1, GPR135, SLC35E1, HTR3C, C1orf74, MYO6, PBX4, PDCD2L, SCARF2, TYW2, LAP3, HACD2, PPM1J, POPDC1, H3C12, SDCBP, MGA, AQP2, DCTPP1, TRIM47, RAPGEF6, ETV6,
MTX2, MYCT1, ASL, ISM1, RC3H1, SLF2, NLRC5, BCAR3, PNRC2, TMIE, LRIT1, PLAC8L1, SEPTIN2, ARHGAP31, RNF135, KRTAP22-2, ABCD3, ATXN7L2, PRODH, MPND, ELOVL5, DRGX, SIX1, ABI3BP, PPP1R3G,
INO80C, ZSCAN18, SPAG17, DCAF4, ZNF22, SLC44A3, FAN1, FYB1, FRMD4A, HMGXB4, TRAF6, ZBED2, UBE2V2, RHOG, AKAP13, MECR, SHBG, LRRC75B, CDC42BPA, WASL, ZNF185, ZC3HC1, HMGA2, HS3ST3A1, TBC1D12,
PHC1, SGMS1, BACE1, LDLRAD4, NR6A1, PPP1R1A, SCAND1, ELOVL1, ZC3H12B, ELL3, SNX14, NRAS, SEPTIN10, SPRING1, CD36, GNAT2, FBXO28, DENND2D, RAB8B, EIF2AK4, GPR75, ZFP62, H3C2, IFI44L, EIF4E3,
KANK2, CREG1, SLC25A35, VKORC1L1, FBN3, GUSB, H1-10, CFAP263, NAT14, GDF11, CES2, SMAD3, ACVR2A, VIM, CDC14A, NID1, RSBN1, SSBP2, THBS1, PIK3IP1, THUMPD1, ACO1, SLC2A11, KCNC4, TCP11,
MYLK2, IL11, BACH1, UBE2D1, CD58, DERL1, PLD1, DUSP19, LSMEM1, DAG1, ZNF470, CCDC184, PIK3CD, LCP2, OSBPL8, CNTN1, PHF2, GNG3, MATK, GNAT3, ISOC2, FAM186A, FRAT1, HSD3B1, SIKE1,
TRIM45, CDC42EP3, NUDCD2, CRK, IQGAP3, P3H1, CASQ2, VEPH1, KRCC1, DIPK1A, SEPHS1, NWD1, UBE2B, H3C1, PIAS1, ADISSP, TECR, PTPN1, PLEKHM2, ASNS, HLX, HLCS, MGAT2, SLC25A24, FIMP1,
ORAI3, RAP1GDS1, CREB1, ZIC2, OVGP1, MC2R, ARMH3, GSTT2B, WDR53, ITGB8, NAA16, COX7A1, RAB33A, UGGT2, PPP4R1, OGA, TRPV2, RCE1, DCAF10, FMNL2, MINDY1, RMC1, GNG10, GNS, STH,
ZBTB39, MAST1, METTL25, CFAP119, OR4S2, KIAA1614, ABHD10, LEPR, LAMA3, C5orf63, KRTAP1-1, ACVR1B, PLCXD2, ANKRA2, CBLB, ASF1A, GMEB2, HPS1, NDST2, DBF4B, LARP4, ADPRS, CSAD, OR10R2, NEK4,
OR1N2, SLC7A10, UNC45A, FGF6, UBL4B, SPCS1, ZNF227, ATG16L1, COMTD1, DPH2, LEPROT, ERCC6, SCAF4, DALRD3, MFSD1, IL18R1, NOL3, TMEM216, GJC2, ARHGEF26, OR1J4, UPB1, DNAAF9, C12orf43, RPL41,
RBBP7, FANCF, JUN, OR13A1, SERTAD4, F3, OR5A2, CIZ1, EVI5, ZNF451, NAP1L5, HDGFL2, ZNF771, ARHGEF11, SMIM7, HINT2, CCDC198, CCDC38, RAVER2, DHH, POLH, XRCC1, ASPH, EPG5, TSACC,
DKK1, PRKCE, CIMAP1D, TMEM106A, WNT9B, TOMM40L, RLIM, KLF7, BPHL, CDR2L, RERGL, FUT9, HERC2, TMEM190, TLCD4, UPK1B, CAMKMT, BDNF, WNT10B, MDC1, C2CD4A, NAALADL1, TMX1, GRPEL2, SLC25A1,
HIF1AN, CLSTN2, IL17REL, TMED4, RAB13, LNPEP, SLC30A7, NECTIN3, OPN4, SPATA31A3, ACTR5, EIF4G3, IL36A, CLK1, TIMM17B, PTGES2, ALG6, NIPA2, MED13L, LHFPL1, ZFX, ABHD3, KIF27, SBF2, TGFB1I1,
CCSER1, CBX5, PRCD, MEAK7, CAVIN2, TCEA1, CERS2, EEA1, TTC22, CFAP410, OLFML3, TGFBR2, ASH2L, COX7A2L, AGT, MARK3, OAS2, FYN, IL1A, CHRM4, TTC24, MTX1, COMMD9, TBC1D20, CPEB2,
TIMM17A, BCDIN3D, PDZD4, KCTD11, B3GAT3, CRACR2B, AXL, AP4S1, CMTM4, CFAP276, MYG1, CILP, AKT1S1, DNAJB1, FASN, NTHL1, ZNF671, IKZF4, PDE7A, KAT14, ACACA, RHOBTB3, GDAP2, GNPTAB, LYPLA1,
OR6N1, XCL2, ARHGEF2, DCAF12L1, CD4, CCNT1, ZFP37, REM1, GPX2, BCKDHB, MARK2, MSRB3, TOP3B, ZEB2, MOG, OR4K14, TMEFF2, ROBO2, EXTL2, SLC35C1, SYNPO2L, SPP1, CACNB3, PDHA1, BMPER,
IWS1, CIRSR, IDE, AGTPBP1, LRRC56, C1QTNF5, ATM, C1QB, ELMO2, DLX4, FSTL5, SREBF1, TSLIG3B, H3C3, MKS1, COL11A1, ABCD2, C8orf76, NTAN1, HSPA14, GAS6, TM4SF4, KLHL30, FOXC1, MAGEA8,
SHISA7, DPH5, MED23, WASF1, DSCC1, HOOK3, ANKRD13A, KCNA7, ATAD2, PYROXD2, EVPL, PDS5A, PIGM, ARFGAP1, ZC3H6, CERS4, E2F1, PRICKLE1, RD3, TPGS1, GLDN, RALBP1, C1orf87, TMEM151A, VCAM1,
SLC38A2, DPM1, SLC9A4, NANOS2, FZD7, RIDA, SLC16A4, CREB3L4, AMIGO1, GON4L, TMEM184B, PMM2, ALKBH3, STK3, PRKACG, ZFP36L1, PGLS, ASS1, PHLDA1, HSD17B12, PRR5L, ZBTB38, EPB42, ELK3, CLPP,
DPY19L2, MUCL1, MAPKBP1, SYDE2, HSPB3, TMEM94, EFCAB7, PTDSS1, PEX11B, ENPP1, LIX1, TRMT2A, MSN, RASL10A, BMP10, FIZ1, TM2D3, PPIL3, PCDHA8, PDZK1, NAA80, TUBA4A, NT5E, SLC30A2, GSTM4,
RPIA, ATG12, EMID1, PMVK, SYNCRIP, GDAP1, COL6A3, TET1, HNRNPDL, ARHGEF3, LOXHD1, ACOX2, CCDC71, SERF2, SLC5A2, DUSP26, MGAT1, PPBP, RHOC, PHGDH, ZNF506, DUSP9, SETD5, BRD1, GK5,
DBNL, RNF151, VPS4A, ZRANB2, RASGRP2, CCDC43, ZNF292, MYL7, TIPARP, AIPL1, NAP1L1, HNRNPUL2, NECAB3, H3C10, OR8J3, TBC1D9B, CCDC6, BCL2A1, NFU1, JCAD, ZNF174, GCH1, BARHL2, HEMK2, MTARC2,
CD276, KRTAP4-4, SLC22A7, CCNJL, RAPH1, TRIM26, MIPEP, WWP2, SAMD14, KATNIP
